# protein-glutamic acid ligase activity

Organism: Rattus norvegicus
Source: Gene Ontology annotations
Aspect: molecular function
Evidence codes: IEA electronic annotation; ISO sequence orthology

Catalysis of the posttranslational transfer of one or more glutamate residues to a specific residue on a target protein.

Genes annotated directly (2):
- Ttll4 (tubulin tyrosine ligase like 4): enables, IEA; ISO
- Ttll6 (tubulin tyrosine ligase like 6): enables, ISO

Further genes annotated to more specific terms (8):
- Tpgs1 (tubulin polyglutamylase complex subunit 1)
- Ttll1 (TTL family tubulin polyglutamylase complex subunit L1)
- Ttll11 (tubulin tyrosine ligase like 11)
- Ttll13 (tubulin tyrosine ligase like 13)
- Ttll2 (tubulin tyrosine ligase like 2)
- Ttll5 (tubulin tyrosine ligase like 5)
- Ttll7 (tubulin tyrosine ligase like 7)
- Ttll9 (tubulin tyrosine ligase like 9)

Identifier: GO:0070739
Synonyms: protein glutamylase activity; protein-glutamate ligase activity
Parent terms: is a acid-amino acid ligase activity; is a catalytic activity, acting on a protein
Child terms with annotated genes: tubulin-glutamic acid ligase activity (10); protein-glutamic acid ligase activity, initiating (5); protein-glutamic acid ligase activity, elongating (7)
